Disease: intellectual developmental disorder, X-linked 50
Species: Homo sapiens
Database: GenCC gene-disease validity submissions
Identifier: MONDO:0010251

Genes (1):
- SYN1 (synapsin I): strong (x-linked, PanelApp Australia) PMID:14985377 PMID:21441247
